RAB3A
Homo sapiens, miEAA, miRTarBase mature

microRNAs (9):
hsa-miR-26b-5p hsa-miR-3153 hsa-miR-4524b-3p hsa-miR-6077 hsa-miR-6733-5p hsa-miR-6739-5p hsa-miR-6783-5p hsa-miR-7-5p hsa-miR-9500
